Phenotype: increased vascular permeability
Species: Mus musculus
Database: Mouse Genome Informatics, Mammalian Phenotype annotations of single-gene genotypes
Description: greater or faster ability of the blood vessels to permit the passage of substances such as fluid, heat, or gases
Identifier: MP:0003070
Synonyms: vascular leakage
Parent terms: is a abnormal vascular permeability

Genes whose perturbation gives this phenotype (45):
- C1qtnf5 (C1q and tumor necrosis factor related protein 5): C1qtnf5<tm1.1Itl>/C1qtnf5<+> PMID:21349921
- Serping1 (serine (or cysteine) peptidase inhibitor, clade G, member 1): Serping1<Gt1Aed>/Serping1<Gt1Aed> PMID:11956243; Serping1<Gt1Aed>/Serping1<+> PMID:11956243
- Pros1 (protein S (alpha)): Pros1<tm1.2Grl>/Pros1<+> PMID:19729839; Pros1<tm1.2Grl>/Pros1<tm1.2Grl> PMID:19729839
- Gpr17 (G protein-coupled receptor 17): Gpr17<tm1Dgen>/Gpr17<tm1Dgen> PMID:19561298
- Krt1 (keratin 1): Krt1<tm1Tmm>/Krt1<tm1Tmm> PMID:23132931
- Lrp5 (low density lipoprotein receptor-related protein 5): Lrp5<Gt(OST164883)Lex>/Lrp5<Gt(OST164883)Lex> PMID:19837033
- Angptl4 (angiopoietin-like 4): Angptl4<tm1Vlcg>/Angptl4<tm1Vlcg> PMID:21832056
- Gulo (gulonolactone (L-) oxidase): Gulo<tm1Mae>/Gulo<tm1Mae> PMID:10639167
- Nr1h3 (nuclear receptor subfamily 1, group H, member 3): Nr1h3<tm1Djm>/Nr1h3<tm1Djm> PMID:19325005
- Trpm4 (transient receptor potential cation channel, subfamily M, member 4): Trpm4<tm1.1Mfre>/Trpm4<tm1.1Mfre> PMID:17293867
- Cdh5 (cadherin 5): Cdh5<tm1.1Ics>/Cdh5<tm1.1Ics> PMID:24858856
- Cbs (cystathionine beta-synthase): Cbs<tm1Unc>/Cbs<+> PMID:25016930
- Adm2 (adrenomedullin 2): Adm2<em1Zhan>/Adm2<em1Zhan> PMID:29980671
- Lcn10 (lipocalin 10): Lcn10<tm1.1(KOMP)Vlcg>/Lcn10<tm1.1(KOMP)Vlcg> PMID:37392461
- Aggf1 (angiogenic factor with G patch and FHA domains 1): Aggf1<Gt(PT036)Byg>/Aggf1<+> PMID:27522498; Aggf1<tm1Qkw>/Aggf1<+> PMID:27522498
- Cav1 (caveolin 1, caveolae protein): Cav1<tm1Mls>/Cav1<tm1Mls> PMID:12167625; Cav1<tm1Mls>/Cav1<tm1Mls> PMID:18849439
- Pecam1 (platelet/endothelial cell adhesion molecule 1): Pecam1<tm1Mak>/Pecam1<tm1Mak> PMID:15632011
- Syde1 (synapse defective 1, Rho GTPase, homolog 1 (C. elegans)): Syde1<tm1.1Hwch>/Syde1<tm1.1Hwch> PMID:27917469
- Acta2 (actin alpha 2, smooth muscle, aorta): Acta2<tm1Rjs>/Acta2<tm1Rjs> PMID:16723488
- Dpp4 (dipeptidylpeptidase 4): Dpp4<tm1.1(DPP4)Pbmj>/Dpp4<tm1.1(DPP4)Pbmj> PMID:28348219
- Ramp2 (receptor (calcitonin) activity modifying protein 2): Ramp2<tm1.1Tash>/Ramp2<+> PMID:18097473
- Vldlr (very low density lipoprotein receptor): Vldlr<tm1Lex>/Vldlr<tm1Lex> PMID:21743011
- Axl (AXL receptor tyrosine kinase): Axl<tm1Grl>/Axl<tm1Grl> PMID:19729839
- Mmrn2 (multimerin 2): Mmrn2<tm1Monm>/Mmrn2<tm1Monm> PMID:31422156
- Id1 (inhibitor of DNA binding 1, HLH protein): Id1<tm1Zhu>/Id1<tm1Zhu> PMID:17717145
- Ankrd17 (ankyrin repeat domain 17): Ankrd17<tm1.1Yty>/Ankrd17<tm1.1Yty> PMID:19619540
- Ndp (Norrie disease (pseudoglioma) (human)): Ndp<tm1Lex>/Ndp<tm1Lex> PMID:19837033; Ndp<tm1Lex>/Y PMID:19837033
- Plac8 (placenta-specific 8): Plac8<tm1Bhk>/Plac8<tm1Bhk> PMID:17404296
- Ngf (nerve growth factor): Ngf<tm1.1Blhe>/Ngf<+> PMID:23091165
- Mmp9 (matrix metallopeptidase 9): Mmp9<tm1Arnd>/Mmp9<tm1Arnd> PMID:16684893
- Med1 (mediator complex subunit 1): Med1<tm1Jkr>/Med1<tm1Jkr> PMID:11724781
- Adora2b (adenosine A2b receptor): Adora2b<tm1Dgen>/Adora2b<tm1Dgen> PMID:18056839
- Ace2 (angiotensin converting enzyme 2): Ace2<tm1Pngr>/Ace2<tm1Pngr> PMID:16001071; Ace2<tm1Pngr>/Y PMID:16001071
- Plvap (plasmalemma vesicle associated protein): Plvap<tm1.2Rvst>/Plvap<tm1.2Rvst> PMID:23237953
- Gsn (gelsolin): Gsn<tm1Djk>/Gsn<tm1Djk> PMID:12654637
- Bmpr2 (bone morphogenetic protein receptor type 2): Bmpr2<tm1Mmue>/Bmpr2<+> PMID:26076038
- Nt5e (5' nucleotidase, ecto): Nt5e<tm1Lft>/Nt5e<tm1Lft> PMID:15583013
- Crim1 (cysteine rich transmembrane BMP regulator 1): Crim1<Gt(KST264)Byg>/Crim1<Gt(KST264)Byg> PMID:19776720
- Gas6 (growth arrest specific 6): Gas6<tm1Pec>/Gas6<tm1Pec> PMID:19729839
- Pdgfrb (platelet derived growth factor receptor, beta polypeptide): Pdgfrb<redeye>/Pdgfrb<redeye> PMID:23633653
- Cttn (cortactin): Cttn<tm1.2Dvst>/Cttn<tm1.2Dvst> PMID:21788407
- Eogt (EGF domain specific O-linked N-acetylglucosamine transferase): Eogt<tm1.2Okaj>/Eogt<tm1.2Okaj> PMID:28395734
- Timp1 (tissue inhibitor of metalloproteinase 1): Timp1<tm1Pds>/Timp1<tm1Pds> PMID:15947421
- Ins2 (insulin II): Ins2<Akita>/Ins2<+> PMID:15914643
- Zfp185 (zinc finger protein 185): Zfp185<em1Cya>/Y PMID:36631535
